Organism: Homo sapiens
Source: Harmonizome dataset HMDB Metabolites of Enzymes
Set type: metabolite
Association: protein-metabolite associations by manual literature curation
Measurement: association by literature curation

Genes (108):
AGK, AKAP13, ARAF, ARHGAP29, ARHGAP45, ARHGEF2, ARHGEF28, AWAT1, AWAT2, BRAF, CDC42BPA, CDC42BPB, CDC42BPG, CDIPT, CDS1, CDS2, CEL, CHPT1, CIT, DAGLA, DAGLB, DEF8, DGAT1, DGAT2, DGAT2L6,
DGKA, DGKB, DGKD, DGKE, DGKG, DGKH, DGKI, DGKK, DGKQ, GAL3ST1, GMIP, KSR1, KSR2, LIPC, LIPE, LIPF, LIPG, LPL, MOGAT1, MOGAT2, MOGAT3, MYO9B, PCYT1A, PGS1, PITPNM1,
PLCB1, PLCB2, PLCB3, PLCB4, PLCD1, PLCD3, PLCD4, PLCE1, PLCG1, PLCG2, PLCH1, PLCH2, PLCZ1, PLEKHM1, PLEKHM3, PLPP1, PLPP2, PLPP3, PNLIP, PNLIPRP1, PNLIPRP2, PNLIPRP3, PNPLA2, PNPLA3, PNPLA4,
PRKCA, PRKCB, PRKCD, PRKCE, PRKCG, PRKCH, PRKCI, PRKCQ, PRKCZ, PRKD1, PRKD2, PRKD3, RAF1, RAPGEF2, RASGRP1, RASGRP2, RASGRP4, RASSF1, ROCK1, ROCK2, SGMS1, SGMS2, SLC27A1, STAC3, TNS2,
TRPC3, TRPC6, TRPC7, UNC13A, UNC13B, UNC13C, VAV2, VAV3

Gene list: DG(22:5n3/0:0/22:6n3)
Link: http://www.hmdb.ca/metabolites/HMDB56385
